# PMC3048826__F12

Organism: Homo sapiens
Source: Harmonizome dataset PFOCR Pathway Figure Associations 2023
Set type: pathway

Signaling pathway of HMGB1-mediated ischemia reperfusion injury (Pathway Figure Optical Character Recognition, )

Genes (8):
- TNF (tumor necrosis factor)
- RAC1 (Rac family small GTPase 1)
- CDC42 (cell division cycle 42)
- ICAM1 (intercellular adhesion molecule 1)
- IL10 (interleukin 10)
- HMGB1 (high mobility group box 1)
- TLR9 (toll like receptor 9)
- SRC (SRC proto-oncogene, non-receptor tyrosine kinase)

Study: PMC3048826
Link: https://pfocr.wikipathways.org/figures/PMC3048826__F12.html
